# regulation of fungal-type cell wall biogenesis

Organism: Schizosaccharomyces pombe
Source: Gene Ontology annotations
Aspect: biological process
Evidence codes: IEA electronic annotation; IGI genetic interaction; IMP mutant phenotype

Any process that modulates the process in which a cell wall is synthesized, aggregates, and bonds together. The fungal-type cell wall contains beta-glucan and may contain chitin.

Genes annotated directly (4):
- pmk1 (MAP kinase Pmk1): involved in, IMP PMID:34198697
- orb6 (serine/threonine protein kinase Orb6): involved in, IMP PMID:19646873
- rho5 (Rho family GTPase Rho5): involved in, IMP PMID:16146630; IEA
- rho1 (Rho family GTPase Rho1): involved in, IGI with pck2 PMID:10504305; IEA

Further genes annotated to more specific terms (4):
- pck2 (protein kinase C Pck2)
- rga2 (putative Rho-type GTPase-activating protein Rga2)
- rgf2 (RhoGEF for Rho1 Rgf2)
- rho2 (Rho family GTPase Rho2)

Identifier: GO:0032995
Parent terms: is a regulation of cellular component biogenesis; is a regulation of cell wall organization or biogenesis
Regulates: regulates fungal-type cell wall biogenesis
Child terms with annotated genes: regulation of fungal-type cell wall (1->3)-alpha-glucan biosynthetic process (4); regulation of fungal-type cell wall beta-glucan biosynthetic process (2)
